# NCIH854

Organism: Homo sapiens
Source: Harmonizome dataset CCLE Cell Line Gene CNV Profiles
Set type: cell line
Association: gene-cell line associations by copy number variation of gene across cell lines
Measurement: copy number variation by microarray

cell line derived from lung (Cancer Cell Line Encyclopedia)

High copy number (606):
PPP2R5A, SERAC1, SYNJ2-IT1, MIR3918, RSPH3, MIR3692, GTF2H5, LINC02901, OSTCP1, DYNLT1, TULP4, SYNJ2, SNX9, EZR, SYTL3, SHISA6, FNDC3B, SKIL, PRKCI, NFX1, AQP7, AQP3, NOL6, SUGT1P1, ANKRD18B,
SMU1, CHMP5, SPINK4, BAG1, DNAJA1, B4GALT1, APTX, TMEM215, PHC3, ANXA2P2, PTENP1, PRSS3, TOPORS, TZMP1, RIGI, ACO1, TAF1L, NDUFB6, FPR2, LEKR1, LINC00886, LINC00880, PA2G4P4, LINC00881, TIPARP,
TIPARP-AS1, CCNL1, UBAP1, SNORD121A, UBE2R2, DCAF12, UBAP2, ZNF577, ZNF613, FPR3, DDX39A, KCNAB1-AS2, KCNAB1-AS1, SSR3, KCNAB1, CATSPER2, CTNND2, ZNF616, ZNF614, ZNF841, TMEM181, ERVV-1, ZNF350, MYORG, KIF24,
NUDT2, LINC00851, MIR3192, DZANK1, RBBP9, POLR3F, SMIM26, SEC23B, ZNF649, DNAJB5, PHF24, DTD1, TAGAP, ERVV-2, B3GALNT1, ARL14, SPATA31G1, SPATA31F2P, SPMIP6, DNAI1, ENHO, FAM219A, ZDHHC14, LINC01433, PRNP,
PRNT, PRND, ADRA1D, PCNA, PCNA-AS1, TMEM230, SLC23A2, SLC4A11, LOC643406, LINC00658, ITPA, RASSF2, LINC00654, SPEF1, CDC25B, CENPB, AP5S1, ADAM33, GFRA4, ATRN, SMOX, SIGLEC1, DNAAF9, MIR103B2, MIR103A2,
MAVS, ZNF432, PANK2, ZNF615, ATOSB, PIGO, VCP, STOML2, FANCG, MGME1, OVOL2, SNX5, SNORD17, KAT14, PET117, PPM1L, DDRGK1, LZTS3, FASTKD5, UBOX5, UBOX5-AS1, AVP, OXT, MRPS26, GNRH2,
RIN2, NAA20, RNF24, GPCPD1, UNC13B, FNDC1, SIRPA, PDYN, STK35, TGM6, TGM3, SNRPB, SNORD119, CHGB, LRRN4, TRMT6, SHLD1, FERMT1, CRLS1, MCM8, BMP2, KLHL6, DCTN3, RPP25L, SPATA31F1,
CCL21, GALT, SIGMAR1, ARID3C, CCL27, CCL19, IL11RA, CNTFR-AS1, CNTFR, C20orf141, CPXM1, TMEM239, PCED1A, ZNF343, MIR1292, SNORD86, SNORD110, SNORA51, NOP56, SNORD57, SNORD56, EBF4, TMC2, IDH3B, VPS16,
PTPRA, PROKR2, NMD3, SLC7A5P1, SPN, QPRT, LOC100130264, ADISSP, SCP2D1-AS1, SCP2D1, LOC100270804, LINC00652, HSPA12B, FIMP1, ALDOA, TLCD3B, DOC2A, HIRIP3, INO80E, TAOK2, TMEM219, C16orf54, BANF2, BFSP1, CRNKL1,
ESF1, LOC100289473, SIRPG, SNCA-AS1, MCF2L2, SNHG33, SNCA, ISM1-AS1, ISM1, SPTLC3, BTBD3, CDS2, HAO1, TMX4, SLC24A3, DNAH2, WASF2, MACROD2-AS1, SLC7A14, KIF22, ZG16, PRRT2, MAZ, GDPD3, MAPK3,
YPEL3, TBX6, PPP4C, DSTN, RRBP1, PAGR1, CDIPTOSP, CDIPT, MVP, SEZ6L2, ASPHD1, KCTD13, JAG1, MKKS, SNAP25, LAMP5, SLX4IP, PCSK2, ZNF133, KCNB2, CKMT1A, CLDN11, ENTPD6, TASP1, DEFB129,
DEFB132, TRIB3, ZCCHC3, SOX12, DEFB128, DEFB126, PYGB, DEFB127, NRSN2, LOC339593, SYNDIG1, ANKEF1, SNAP25-AS1, KIZ, FLJ33581, PAK5, GGTLC1, VSX1, LOC284798, ACSS1, CST7, APMAP, MMRN1, KIF16B, NCOR1P1,
OTOR, SNRPB2, SIRPD, TCF15, CSNK2A1, SRXN1, RBCK1, SLC52A3, TBC1D20, CST2, NKX2-4, CST5, CST1, INSM1, RALGAPA2, FKBP1A, SDCBP2, SDCBP2-AS1, FKBP1A-SDCBP2, SNPH, NSFL1C, C20orf202, TMEM74B, SIRPB2, IL21R,
FAM110A, PSMF1, ANGPT4, ARMC5, COX6A2, ZNF843, ITGAD, SLC5A2, TGFB1I1, MIR663A, MIR663AHG, RAP1GDS1, NANP, LOC613037, CORO1A, XRN2, ITGAM, ITGAX, BCKDK, PYDC1, PRSS36, PYCARD, KAT8, FUS, PRSS8,
TRIM72, ABHD12, NKX2-2, RSPO4, CST9L, FAM182B, AHSP, CLUHP3, YBX3P1, RUSF1, KRABD5, RAD21L1, CST4, CST9, CST3, ZNF668, ZNF646, VKORC1, PRSS53, CSTL1, CST11, CST13P, CFAP61, LOC100862671, SCRT2,
ZNF337, PAX1, C20orf96, STX4, LOC730183, NAPB, GZF1, NXT1, ROCK1, LINC01432, LINC00656, NINL, MIR548G, TSPAN5, MIR4519, FBXL19, MIR762, CTF1, ORAI3, BCL7C, FBXL19-AS1, THBD, SSTR4, STX1B, HSD3B7,
SETD1A, SMG1P5, CST8, DEFB125, CD93, SNORA30, FBRS, SRCAP, ZNF629, PHKG2, CFAP119, RNF40, NTSR1, HELZ2, CD2BP2, LINC01056, LINC00029, PPDPF, LINC00659, PCMTD2, MRGBP, OGFR, SRMS, PTK6, FNDC11,
DPH3P1, TCFL5, COL9A3, DIDO1, BHLHE23, GID8, SLC17A9, EEF1A2, DHX36, LOC284788, FOXA2, LINC00261, GPR149, SOX18, C20orf204, MIR124-3, LKAAEAR1, RGS19, NPBWR2, ZNF512B, SAMD10, UCKL1-AS1, PRPF6, TCEA2, CHRNA4,
HAR1B, HAR1A, ZNF689, ZNF785, ZNF688, ZNF764, ARFGAP1, MIR4326, MYT1, FLJ16779, YTHDF1, MIR3196, NKAIN4, BIRC7, MME, LOC613038, SULT1A4, SLX1B-SULT1A4, BOLA2B, SLX1B, SULT1A3, SLX1A, SLX1A-SULT1A3, LOC606724, BOLA2,
LOC388242, LOC63930, GMEB2, ZGPAT, KCNQ2, COL20A1, MIR647, MIR1914, UCKL1, ABHD16B, TPD52L2, MIR941-1, MIR941-2, MIR941-3, MIR941-4, DNAJC5, SLCO4A1-AS1, SLCO4A1, TBC1D10B, PSMA7, SS18L1, LSM14B, DCTPP1, SEPHS2, MTG2,
LOC100507537, SLC33A1, MIR133A2, MIR1-1HG, CRMA, MIR1-1, SMG1P2, MIR1257, ZNF747, ZNF768, GMPS, ARFRP1, HRH3, TNFRSF6B, RTEL1-TNFRSF6B, RTEL1, STMN3, ZNF771, SEPTIN1, MYL11, PLCH1, LIME1, SLC2A4RG, GINS1, PLCB1,
PRR14, MIR4518, ITGAL, ZNF48, PLCB4, ZBTB46, MIR4758, RBBP8NL, RPS21, CABLES2, OSBPL2, LOC100134868, GATA5, ADRM1, LAMA5, TAF4, FAM182A, MISO1, OPRL1, KLRC3, MIR646HG, STYK1, EDN3, CDH26, LOC100506384,
MIR4533, ZNF831, PPP1R3D, FAM217B, PHACTR3, MACROD2, SYCP2, NELFCD, PRELID3B, SLMO2-ATP5E, TUBB1, CTSZ, ATP5F1E, CDH4, GNAS, ZNF705D, LOC392196, DGKG, GNAS-AS1, MIR298, MIR296, STX16-NPEPL1, NPEPL1, STX16, TRA2B,
FSHB, RAB22A, IGF2BP2-AS1, ADIPOQ-AS1, APCDD1L, APCDD1L-DT, LEPR, LOC253573, RTP4, NMRAL2P, DNAJB11, AHSG, FETUB, MAP3K13, ETV5, IGF2BP2, USP17L7, RTP1, ADIPOQ, VAPB, RPL39L, MASP1, KNG1, SNORD2, ARL14EP,
USP17L2, FAM66D, ST6GAL1, SENP2, SST, RTP2

Low copy number (373):
LOC253044, LINGO1, RPS6KA2, TMC3, STARD5, CFAP161, SAXO2, MEX3B, CHRNA5, CHRNB4, CHRNA3, TNIK, PSMA4, HYKK, CRABP1, DNAJA4, SKIC8, IDH3A, LOC645752, LOC91450, TBC1D2B, ZFAND6, BCL2A1, ST20-AS1, ST20,
KDM4C, OTOA, MIR549A, CPEB1, EFL1, RASGRF1, MIR184, ANKRD34C, IL16, MAPK1, LOC389765, MAS1, IREB2, MIR4514, TLNRD1, MESD, MINAR1, ACSBG1, SH2D7, AIRN, LOC729603, LINC00928, MESP1, HDDC3, WDR93,
PEX11A, TICRR, MAN2A2, FES, FURIN, PLIN1, UNC45A, CRTC3, RCCD1, PRC1-AS1, PRC1, GABARAPL3, ZNF774, C15orf32, ARPIN, MIR5094, NGRN, ARPIN-AP3S2, AP3S2, CIB1, TTLL13, IDH2, TTC23, DNM1P46, CEMIP,
ABHD17C, LINC00927, ADAMTS7, MORF4L1, CTSH, GOLGA6L10, ADAMTS7P1, C15orf40, RAMAC, LOC283692, LOC338963, AP3B2, WHAMM, SCARNA15, FSD2, LYSMD4, MEF2A, PNLDC1, SNORA20, MRPL18, SNORA29, TCP1, LOC100129518, ACAT2, PSD2,
TMED3, LTF, BNC1, TM6SF1, HDGFL3, ELL2, HBQ1, HBA1, HBM, HBA2, DCLK2, SNRNP25, POLR3K, MRPL28, MPG, MIR4515, KIF7, ARHGAP10, MIR9-3HG, RHCG, MIR9-3, ASB9P1, MIR3175, LOC100507217, ST8SIA2,
FAM174B, GDPGP1, SEMA4B, ZNF710, SV2B, WTAP, LRRC28, RLBP1, FANCI, ABHD2, POLG, TBP, PDCD2, PSMB1, FAH, MTHFS, ST20-MTHFS, DHX33, LOC154449, DLL1, MIR4644, FAM120B, SLC22A1, SOD2, LOC283693,
MIR3529, AEN, MIR7-2, MIR1179, LPAL2, SLC22A3, AGBL1-AS1, RHBDF1, RNASET2, IGF2R, MESP2, ANPEP, BLM, LINC00052, NTRK3-AS1, MRPL46, MRPS11, DET1, IQGAP1, CHD2, LINC00924, LETR1, LOC646938, VPS33B, MIR3939,
GPR31, MIR548AP, NR2F2, MIR1469, ISG20, HBZ, C6orf120, PHF10, DYNLT2, ERMARD, THBS2, KLHL25, MIR1276, PGPEP1L, SYNM, AGPAT4-IT1, LUC7L, PLG, AGPAT4, ANP32CP, LINC00602, TBXT, LINC00930, RGMA, PRR18,
SFT2D1, LOC100289495, MPC1, MIR1913, SEC24D, SH3GL3, MFGE8, ARRDC4, LINC00242, MAP3K4, CAHM, SLC22A2, NPRL3, SLIT1, SPATA8, ABCB5, AFDN-DT, AFDN, CYP46A1, MIR4714, ANXA1, RPS6KA2-IT1, CEP43, LOC729911, CIB2,
DACT2, HAPLN3, DKFZp451B082, ARHGDIG, PDIA2, FAM169BP, GABRA5, KIF25, TCP10L3, HGC6.3, BTBD1, TCP10L2, MIR578, MSMO1, GK3, FAM218A, TRIM61, LINC00574, LINC00473, TTLL2, HS3ST4, PACRG-AS1, KLHL2, PRMT2, C6orf118,
FRMD1, CCR6, TRIM60, APELA, TMEM192, RGS11, NTRK3, HPF1, DUX4L4, CBR4, AUTS2, ACAN, LPA, FAM234A, AXIN1, SH3RF1, MCTP2, ANXA10, DDX60, AADAT, UNC93A, HSP90AA6P, WDR27, ARNT2, TLL1,
DDX60L, PDE10A, CPE, LOC100506122, UBE2Q2P2, GOLGA8B, LINC00923, CLEC19A, MFAP3L, SDK1, TMC7, ITPRIPL2, COQ7, GDE1, VPS35L, CCP110, TMC5, NEK1, MID1, ARL6IP1, ZNF804B, SYT17, SMG1, ADAM29, CLCN3,
HMGB2, AKAP13, SCRG1, SAP30, RPS15A, QKI, MARK3, LINC01558, MAPK10, MIR4276, CEP44, GLRA3, FBXO8, TPTE2P1, FRG2, PRKN, HPGD, NDUFA10, SLC25A24, SLCO3A1, HAND2, HAND2-AS1, SPATA4, ASB5, GALNT7,
SPCS3, IGF1R, GOLGA8A, WDR17, SPOCK3, GABRG3, VEGFC, SMIM31, GRAP, AGBL1, CFAP97, AGA, PALLD, ANKRD37, LRP2BP, SLC25A4, MARCHF1, HSP90AA4P, CFAP96, CCDC110, UFSP2, FRG1, MYPN, TSPO, WWC2-AS2,
CIBAR1P2, PDLIM3, SNX25, STS, GABRB3, LOC389247, ING2, MCAT, BIK, TTLL1, ETF1, SNORD63, HSPA9, WNT8A, CDC23, KIF20A, FAM53C, TTLL12, REEP2, CLDN24, CLDN22, WWC2, MGAM
